Organism: Homo sapiens
Source: MSigDB 2026.2.Hs, Human Phenotype Ontology

Members (9):
- ATP1A2 (ATPase Na+/K+ transporting subunit alpha 2)
- ATP1A3 (ATPase Na+/K+ transporting subunit alpha 3)
- CACNA1A (calcium voltage-gated channel subunit alpha1 A)
- MT-TL2 (mitochondrially encoded tRNA leucine 2 (CUN))
- RHOBTB2 (Rho related BTB domain containing 2)
- SCN2A (sodium voltage-gated channel alpha subunit 2)
- SLC1A3 (solute carrier family 1 member 3)
- SLC2A1 (solute carrier family 2 member 1)
- TM2D3 (TM2 domain containing 3)

Gene set: HP_EPISODIC_HEMIPLEGIA
Episodic hemiplegia. Transient episodes of weakness of the arm, leg, and in some cases the face on one side of the body. [https://orcid.org/0000-0002-0736-9199]
Exact source: HP:0012194
